Cell type: Epithelial cell, Pancreatic duct, Pancreatic Ductal Adenocarcinoma
Species: Homo sapiens
Database: CellMarker 2.0
Cell Ontology: CL:0000066
Papers: Comprehensive characterisation of compartment-specific long non-coding RNAs associated with pancreatic ductal adenocarcinoma. Gut 2019 (PMID 29440233)
Tissue: Pancreatic duct
Condition: Pancreatic Ductal Adenocarcinoma

Marker genes (2):
- CDH1 (cadherin 1): experiment (PMID 29440233)
- FOXA1 (forkhead box A1): experiment (PMID 29440233)
